# Metaphyseal cupping

Organism: Homo sapiens
Source: Enrichr library DisGeNET
Set type: genes associated with a disease
Resource: https://www.disgenet.org

Genes (11):
LBR, PEX5, GPX4, PAM16, PTH1R, MMP13, RMRP, PCYT1A, ALPL, INPPL1, COL2A1
